Organism: Pseudomonas aeruginosa PAO1
Source: Gene Ontology annotations
Aspect: biological process
Evidence codes: IBA biological aspect of ancestor

Genes annotated directly (1):
- PA3758 (N-acetylglucosamine-6-phosphate deacetylase): involved in, IBA

GO term: N-acetylglucosamine catabolic process
The chemical reactions and pathways resulting in the breakdown of N-acetylglucosamine. The D isomer is a common structural unit of glycoproteins in plants, bacteria and animals; it is often the terminal sugar of an oligosaccharide group of a glycoprotein.
Identifier: GO:0006046
Synonyms: N-acetylglucosamine breakdown; N-acetylglucosamine catabolism; N-acetylglucosamine degradation
Parent terms: is a N-acetylglucosamine metabolic process; is a glucosamine-containing compound catabolic process
